Organism: Homo sapiens
Source: TFLink, small- and large-scale evidence (part 1 of 5)

Targets (16595):
A1BG, A2ML1, A3GALT2, A4GALT, AAAS, AACS, AADACL3, AADAT, AAGAB, AAK1, AAMDC, AAMP, AANAT, AAR2, AARD, AARS1, AARS2, AARSD1, AASDH, AASDHPPT, AASS, AATF, ABAT, ABCA1, ABCA10,
ABCA12, ABCA13, ABCA2, ABCA3, ABCA4, ABCA5, ABCA6, ABCA7, ABCA8, ABCA9, ABCB1, ABCB10, ABCB11, ABCB4, ABCB5, ABCB6, ABCB7, ABCB8, ABCB9, ABCC1, ABCC10, ABCC11, ABCC12, ABCC2, ABCC3,
ABCC5, ABCC8, ABCC9, ABCD1, ABCD2, ABCD3, ABCD4, ABCE1, ABCF1, ABCF2, ABCF3, ABCG1, ABCG2, ABCG4, ABCG5, ABCG8, ABHD1, ABHD10, ABHD11, ABHD12, ABHD12B, ABHD13, ABHD14A, ABHD14A-ACY1, ABHD14B,
ABHD15, ABHD16A, ABHD16B, ABHD17A, ABHD17B, ABHD17C, ABHD18, ABHD2, ABHD3, ABHD4, ABHD5, ABHD6, ABHD8, ABI1, ABI2, ABI3BP, ABITRAM, ABL1, ABL2, ABLIM1, ABLIM2, ABLIM3, ABR, ABRA, ABRACL,
ABRAXAS1, ABRAXAS2, ABT1, ABTB1, ABTB2, ABTB3, ACAA1, ACAA2, ACACA, ACACB, ACAD10, ACAD11, ACAD8, ACAD9, ACADL, ACADM, ACADS, ACADSB, ACADVL, ACAN, ACAP1, ACAP2, ACAP3, ACAT1, ACAT2,
ACBD3, ACBD4, ACBD5, ACBD6, ACBD7, ACCS, ACD, ACE, ACE2, ACER1, ACER2, ACER3, ACHE, ACIN1, ACKR2, ACKR3, ACKR5, ACLY, ACO1, ACO2, ACOT1, ACOT11, ACOT12, ACOT13, ACOT2,
ACOT6, ACOT7, ACOT8, ACOT9, ACOX1, ACOX2, ACOX3, ACOXL, ACP1, ACP2, ACP3, ACP4, ACP5, ACP6, ACP7, ACSBG1, ACSBG2, ACSF2, ACSF3, ACSL1, ACSL3, ACSL4, ACSL5, ACSL6, ACSM1,
ACSM3, ACSM5, ACSS1, ACSS2, ACSS3, ACTA1, ACTA2, ACTB, ACTG1, ACTG2, ACTL10, ACTL6A, ACTL6B, ACTL8, ACTMAP, ACTN1, ACTN2, ACTN3, ACTN4, ACTR10, ACTR1A, ACTR1B, ACTR2, ACTR3, ACTR3B,
ACTR3C, ACTR5, ACTR6, ACTR8, ACTRT3, ACVR1, ACVR1B, ACVR1C, ACVR2A, ACVR2B, ACVRL1, ACY1, ACY3, ACYP1, ACYP2, ADA, ADA2, ADAD1, ADAD2, ADAM10, ADAM11, ADAM12, ADAM15, ADAM17, ADAM18,
ADAM2, ADAM22, ADAM23, ADAM28, ADAM29, ADAM30, ADAM32, ADAM33, ADAM8, ADAM9, ADAMTS1, ADAMTS10, ADAMTS12, ADAMTS13, ADAMTS14, ADAMTS15, ADAMTS16, ADAMTS17, ADAMTS18, ADAMTS19, ADAMTS2, ADAMTS20, ADAMTS3, ADAMTS4, ADAMTS5,
ADAMTS6, ADAMTS7, ADAMTS8, ADAMTS9, ADAMTSL1, ADAMTSL3, ADAMTSL4, ADAMTSL5, ADAP1, ADAP2, ADAR, ADARB1, ADARB2, ADAT1, ADAT2, ADAT3, ADCK1, ADCK2, ADCK5, ADCY1, ADCY10, ADCY2, ADCY3, ADCY4, ADCY5,
ADCY6, ADCY7, ADCY8, ADCY9, ADCYAP1, ADCYAP1R1, ADD1, ADD2, ADD3, ADGB, ADGRA1, ADGRA2, ADGRA3, ADGRB1, ADGRB2, ADGRB3, ADGRD1, ADGRD2, ADGRE2, ADGRE3, ADGRE5, ADGRF1, ADGRF2P, ADGRF3, ADGRF4,
ADGRF5, ADGRG1, ADGRG2, ADGRG3, ADGRG4, ADGRG5, ADGRG6, ADGRG7, ADGRL1, ADGRL2, ADGRL3, ADGRL4, ADGRV1, ADH1C, ADH4, ADH5, ADH6, ADH7, ADHFE1, ADI1, ADIG, ADIPOQ, ADIPOR1, ADIPOR2, ADIRF,
ADISSP, ADK, ADM, ADNP, ADNP2, ADO, ADORA1, ADORA2A, ADORA2B, ADORA3, ADPGK, ADPRH, ADPRHL1, ADPRM, ADPRS, ADRA1B, ADRA1D, ADRA2A, ADRA2B, ADRA2C, ADRB1, ADRB3, ADRM1, ADSL, ADSS1,
ADSS2, ADTRP, AEBP1, AEBP2, AEN, AFAP1, AFAP1L1, AFAP1L2, AFDN, AFF1, AFF3, AFF4, AFG1L, AFG2A, AFG2B, AFMID, AFTPH, AGA, AGAP1, AGAP2, AGAP3, AGAP5, AGAP6, AGBL1, AGBL2,
AGBL3, AGBL4, AGBL5, AGFG1, AGFG2, AGGF1, AGK, AGL, AGMAT, AGMO, AGO1, AGO2, AGO3, AGO4, AGPAT1, AGPAT2, AGPAT3, AGPAT4, AGPAT5, AGPS, AGR2, AGR3, AGRN, AGT, AGTPBP1,
AGTR1, AGTRAP, AGXT, AGXT2, AHCTF1, AHCY, AHCYL1, AHCYL2, AHDC1, AHI1, AHNAK, AHNAK2, AHR, AHRR, AHSA1, AHSA2P, AHSG, AIDA, AIF1, AIF1L, AIFM1, AIFM3, AIG1, AIM2, AIMP1,
AIMP2, AIP, AIPL1, AIRIM, AJAP1, AJM1, AJUBA, AK1, AK2, AK3, AK4, AK5, AK6, AK7, AK8, AK9, AKAIN1, AKAP1, AKAP10, AKAP11, AKAP12, AKAP13, AKAP14, AKAP17A, AKAP19,
AKAP3, AKAP5, AKAP6, AKAP7, AKAP8, AKAP8L, AKAP9, AKIP1, AKIRIN1, AKIRIN2, AKNA, AKNAD1, AKR1A1, AKR1B1, AKR1B15, AKR1C1, AKR1C2, AKR1C3, AKR1D1, AKR1E2, AKR7A2, AKT1, AKT1S1, AKT2, AKT3,
AKTIP, ALAD, ALAS1, ALB, ALCAM, ALDH16A1, ALDH18A1, ALDH1A1, ALDH1A2, ALDH1A3, ALDH1B1, ALDH1L1, ALDH1L2, ALDH2, ALDH3A1, ALDH3A2, ALDH3B1, ALDH3B2, ALDH4A1, ALDH5A1, ALDH6A1, ALDH7A1, ALDH9A1, ALDOA, ALDOC,
ALG1, ALG10, ALG10B, ALG11, ALG12, ALG13, ALG14, ALG1L1P, ALG2, ALG3, ALG5, ALG6, ALG8, ALG9, ALK, ALKAL1, ALKAL2, ALKBH1, ALKBH2, ALKBH3, ALKBH4, ALKBH5, ALKBH6, ALKBH7, ALKBH8,
ALLC, ALMS1, ALOX12, ALOX12B, ALOX15, ALOX15B, ALOX5, ALOX5AP, ALOXE3, ALPI, ALPK1, ALPK2, ALPK3, ALPL, ALPP, ALS2, ALS2CL, ALX1, ALYREF, AMACR, AMBP, AMBRA1, AMD1, AMDHD1, AMDHD2,
AMER1, AMER3, AMFR, AMH, AMHR2, AMIGO1, AMIGO2, AMIGO3, AMMECR1, AMN, AMN1, AMOT, AMOTL1, AMOTL2, AMPD1, AMPD2, AMPD3, AMPH, AMT, AMTN, AMY2B, AMZ1, AMZ2, ANAPC1, ANAPC10,
ANAPC11, ANAPC13, ANAPC15, ANAPC16, ANAPC2, ANAPC4, ANAPC5, ANAPC7, ANG, ANGEL1, ANGEL2, ANGPT1, ANGPT2, ANGPT4, ANGPTL1, ANGPTL2, ANGPTL3, ANGPTL4, ANGPTL5, ANGPTL6, ANGPTL8, ANHX, ANK1, ANK2, ANK3,
ANKAR, ANKDD1A, ANKDD1B, ANKEF1, ANKFN1, ANKFY1, ANKH, ANKHD1, ANKHD1-EIF4EBP3, ANKIB1, ANKK1, ANKLE1, ANKLE2, ANKMY1, ANKMY2, ANKRA2, ANKRD1, ANKRD10, ANKRD11, ANKRD12, ANKRD13A, ANKRD13B, ANKRD13C, ANKRD13C-DT, ANKRD13D,
ANKRD16, ANKRD17, ANKRD18A, ANKRD18B, ANKRD2, ANKRD20A1, ANKRD20A3P, ANKRD22, ANKRD23, ANKRD24, ANKRD26, ANKRD27, ANKRD28, ANKRD29, ANKRD30A, ANKRD30B, ANKRD30BL, ANKRD31, ANKRD33, ANKRD33B, ANKRD34A, ANKRD34B, ANKRD35, ANKRD36, ANKRD36B,
ANKRD36C, ANKRD37, ANKRD39, ANKRD40, ANKRD40CL, ANKRD42, ANKRD44, ANKRD45, ANKRD46, ANKRD49, ANKRD50, ANKRD52, ANKRD53, ANKRD54, ANKRD55, ANKRD6, ANKRD61, ANKRD62, ANKRD63, ANKRD65, ANKRD7, ANKRD9, ANKS1A, ANKS1B, ANKS3,
ANKS6, ANKUB1, ANKZF1, ANLN, ANO1, ANO10, ANO2, ANO3, ANO4, ANO5, ANO6, ANO7, ANO8, ANO9, ANOS1, ANP32A, ANP32B, ANP32E, ANPEP, ANTKMT, ANTXR1, ANTXR2, ANTXRL, ANXA1, ANXA10,
ANXA11, ANXA13, ANXA2, ANXA2R, ANXA3, ANXA4, ANXA5, ANXA6, ANXA7, ANXA8, ANXA8L1, ANXA9, AOAH, AOC1, AOC2, AOPEP, AOX1, AP1AR, AP1B1, AP1G1, AP1G2, AP1M1, AP1M2, AP1S1, AP1S2,
AP1S3, AP2A1, AP2A2, AP2B1, AP2M1, AP2S1, AP3B1, AP3B2, AP3D1, AP3M1, AP3M2, AP3S1, AP3S2, AP4B1, AP4E1, AP4M1, AP4S1, AP5B1, AP5M1, AP5S1, AP5Z1, APAF1, APBA1, APBA2, APBA3,
APBB1, APBB1IP, APBB2, APBB3, APC, APC2, APCDD1, APCDD1L, APCS, APEH, APELA, APEX1, APEX2, APH1A, APH1B, API5, APIP, APLF, APLN, APLNR, APLP1, APLP2, APMAP, APOA1, APOA2,
APOA4, APOBEC2, APOBEC3A, APOBEC3B, APOBEC3D, APOBEC3F, APOBEC3G, APOBEC3H, APOBEC4, APOC2, APOC3, APOC4, APOD, APOE, APOF, APOL1, APOL2, APOL3, APOL4, APOL6, APOLD1, APOM, APOO, APOOL, APP,
APPBP2, APPL1, APPL2, APRT, APTX, AQP1, AQP10, AQP11, AQP12A, AQP2, AQP3, AQP4, AQP5, AQP6, AQP7, AQP8, AQP9, AQR, AR, ARAF, ARAP1, ARAP2, ARAP3, ARB2A, ARC,
ARCN1, AREG, AREL1, ARF1, ARF3, ARF4, ARF5, ARF6, ARFGAP1, ARFGAP2, ARFGAP3, ARFGEF1, ARFGEF2, ARFGEF3, ARFIP1, ARFIP2, ARFRP1, ARG1, ARG2, ARGLU1, ARHGAP1, ARHGAP10, ARHGAP11A, ARHGAP11B, ARHGAP12,
ARHGAP15, ARHGAP17, ARHGAP18, ARHGAP19, ARHGAP20, ARHGAP21, ARHGAP22, ARHGAP23, ARHGAP24, ARHGAP25, ARHGAP26, ARHGAP27, ARHGAP28, ARHGAP29, ARHGAP30, ARHGAP31, ARHGAP32, ARHGAP33, ARHGAP39, ARHGAP4, ARHGAP40, ARHGAP42, ARHGAP44, ARHGAP45, ARHGAP5,
ARHGAP6, ARHGAP8, ARHGAP9, ARHGDIA, ARHGDIB, ARHGDIG, ARHGEF1, ARHGEF10, ARHGEF10L, ARHGEF11, ARHGEF12, ARHGEF16, ARHGEF17, ARHGEF18, ARHGEF19, ARHGEF2, ARHGEF25, ARHGEF26, ARHGEF28, ARHGEF3, ARHGEF33, ARHGEF37, ARHGEF38, ARHGEF39, ARHGEF4,
ARHGEF40, ARHGEF6, ARHGEF7, ARHGEF9, ARID1A, ARID1B, ARID2, ARID3A, ARID3B, ARID3C, ARID4A, ARID4B, ARID5A, ARID5B, ARIH1, ARIH2, ARIH2OS, ARK2C, ARK2N, ARL1, ARL10, ARL11, ARL13B, ARL14, ARL14EP,
ARL15, ARL16, ARL17A, ARL2, ARL2-SNX15, ARL2BP, ARL3, ARL4A, ARL4C, ARL4D, ARL5A, ARL5B, ARL5C, ARL6, ARL6IP1, ARL6IP4, ARL6IP5, ARL6IP6, ARL8A, ARL8B, ARLN, ARMC1, ARMC10, ARMC12, ARMC2,
ARMC3, ARMC5, ARMC6, ARMC7, ARMC8, ARMC9, ARMCX1, ARMCX3, ARMCX4, ARMCX5, ARMH1, ARMH3, ARMH4, ARMS2, ARNT, ARNT2, ARPC1A, ARPC1B, ARPC2, ARPC3, ARPC4, ARPC4-TTLL3, ARPC5, ARPC5L, ARPIN,
ARPIN-AP3S2, ARPP19, ARPP21, ARRB1, ARRB2, ARRDC1, ARRDC2, ARRDC3, ARRDC4, ARSA, ARSD, ARSF, ARSG, ARSI, ARSJ, ARSK, ARSL, ART1, ART3, ART4, ART5, ARTN, ARV1, ARVCF, ARX,
AS3MT, ASAH1, ASAH2B, ASAP1, ASAP2, ASAP3, ASB1, ASB10, ASB11, ASB12, ASB13, ASB15, ASB16, ASB18, ASB2, ASB3, ASB5, ASB6, ASB7, ASB8, ASB9, ASCC1, ASCC2, ASCC3, ASCL1,
ASCL2, ASCL3, ASCL4, ASCL5, ASDURF, ASF1A, ASF1B, ASGR2, ASH1L, ASH2L, ASIC1, ASIC2, ASIC3, ASL, ASMTL, ASNS, ASNSD1, ASPA, ASPG, ASPH, ASPHD1, ASPHD2, ASPM, ASPN, ASPNAT,
ASPSCR1, ASRGL1, ASS1, ASTE1, ASTL, ASTN1, ASTN2, ASXL1, ASXL2, ASXL3, ASZ1, ATAD1, ATAD2, ATAD2B, ATAD3A, ATAD3B, ATAD5, ATAT1, ATCAY, ATE1, ATF1, ATF2, ATF3, ATF4, ATF5,
ATF6, ATF6B, ATF7, ATF7-NPFF, ATF7IP, ATF7IP2, ATG10, ATG101, ATG12, ATG13, ATG14, ATG16L1, ATG16L2, ATG2A, ATG2B, ATG3, ATG4A, ATG4B, ATG4C, ATG4D, ATG5, ATG7, ATG9A, ATG9B, ATIC,
ATL1, ATL2, ATL3, ATM, ATMIN, ATN1, ATOH1, ATOH7, ATOH8, ATOSA, ATOSB, ATOX1, ATP10A, ATP10B, ATP10D, ATP11A, ATP11B, ATP11C, ATP12A, ATP13A1, ATP13A2, ATP13A3, ATP13A4, ATP13A5, ATP1A1,
ATP1A2, ATP1A3, ATP1A4, ATP1B1, ATP1B2, ATP1B3, ATP23, ATP2A1, ATP2A2, ATP2A3, ATP2B1, ATP2B2, ATP2B4, ATP2C1, ATP2C2, ATP4A, ATP5F1A, ATP5F1B, ATP5F1C, ATP5F1D, ATP5F1E, ATP5IF1, ATP5MC1, ATP5MC2, ATP5MC3,
ATP5ME, ATP5MF, ATP5MF-PTCD1, ATP5MG, ATP5MJ, ATP5MK, ATP5PB, ATP5PD, ATP5PF, ATP5PO, ATP6AP1, ATP6AP1L, ATP6AP2, ATP6V0A1, ATP6V0A2, ATP6V0A4, ATP6V0B, ATP6V0C, ATP6V0D1, ATP6V0D2, ATP6V0E1, ATP6V0E2, ATP6V1A, ATP6V1B1, ATP6V1B2,
ATP6V1C1, ATP6V1C2, ATP6V1D, ATP6V1E1, ATP6V1E2, ATP6V1F, ATP6V1G1, ATP6V1G2, ATP6V1G2-DDX39B, ATP6V1H, ATP7A, ATP7B, ATP8A1, ATP8A2, ATP8B1, ATP8B2, ATP8B3, ATP8B4, ATP9A, ATP9B, ATPAF1, ATPAF2, ATPSCKMT, ATR, ATRAID,
ATRIP, ATRN, ATRNL1, ATRX, ATXN1, ATXN10, ATXN1L, ATXN2, ATXN2L, ATXN3, ATXN7, ATXN7L1, ATXN7L2, ATXN7L3, ATXN7L3B, AUH, AUNIP, AUP1, AURKA, AURKAIP1, AURKB, AURKC, AUTS2, AVEN, AVIL,
AVL9, AVPI1, AVPR1A, AVPR1B, AVPR2, AWAT2, AXDND1, AXIN1, AXIN2, AXL, AZGP1, AZI2, AZIN1, AZIN2, AZU1, B2M, B3GALNT1, B3GALNT2, B3GALT4, B3GALT5, B3GALT6, B3GAT1, B3GAT2, B3GAT3, B3GLCT,
B3GNT2, B3GNT3, B3GNT4, B3GNT5, B3GNT8, B3GNT9, B4GALNT1, B4GALNT2, B4GALNT3, B4GALNT4, B4GALT1, B4GALT2, B4GALT3, B4GALT4, B4GALT5, B4GALT6, B4GALT7, B4GAT1, B9D1, BAALC, BABAM1, BABAM2, BACE1, BACE2, BACH1,
BACH2, BAD, BAG1, BAG2, BAG3, BAG4, BAG5, BAG6, BAHCC1, BAHD1, BAIAP2, BAIAP2L1, BAIAP3, BAK1, BAMBI, BANF1, BANF2, BANK1, BANP, BAP1, BAP18, BARD1, BARHL1, BARX2, BASP1,
BATF, BATF2, BATF3, BAX, BAZ1A, BAZ1B, BAZ2A, BAZ2B, BBC3, BBIP1, BBLN, BBOF1, BBOX1, BBS1, BBS10, BBS12, BBS2, BBS4, BBS5, BBS7, BBS9, BBX, BCAM, BCAN, BCAP29,
BCAP31, BCAR1, BCAR3, BCAS1, BCAS2, BCAS3, BCAS4, BCAT1, BCAT2, BCCIP, BCDIN3D, BCHE, BCKDHA, BCKDHB, BCKDK, BCL10, BCL11A, BCL11B, BCL2, BCL2A1, BCL2L1, BCL2L11, BCL2L12, BCL2L13, BCL2L14,
BCL2L2, BCL3, BCL6, BCL6B, BCL7A, BCL7B, BCL7C, BCL9, BCL9L, BCLAF1, BCLAF3, BCO1, BCO2, BCOR, BCORL1, BCR, BCS1L, BDH1, BDKRB1, BDKRB2, BDNF, BDP1, BEAN1, BECN1, BECN2,
BEGAIN, BEND2, BEND3, BEND4, BEND5, BEND6, BEND7, BEST1, BEST2, BEST3, BET1, BET1L, BEX1, BEX3, BEX4, BFAR, BFSP1, BFSP2, BGLAP, BHLHA15, BHLHA9, BHLHE22, BHLHE23, BHLHE40, BHLHE41,
BHMT, BHMT2, BICC1, BICD1, BICD2, BICDL1, BICDL2, BICRA, BICRAL, BID, BIK, BIN1, BIN2, BIN3, BIRC2, BIRC3, BIRC5, BIRC6, BIRC7, BIRC8, BIVM, BIVM-ERCC5, BKGD, BLCAP, BLID,
BLK, BLM, BLMH, BLNK, BLOC1S1, BLOC1S2, BLOC1S3, BLOC1S4, BLOC1S5, BLOC1S5-TXNDC5, BLOC1S6, BLTP1, BLTP2, BLTP3A, BLTP3B, BLVRA, BLVRB, BLZF1, BMAL1, BMAL2, BMERB1, BMF, BMI1, BMP1, BMP2,
BMP2K, BMP4, BMP6, BMP7, BMP8A, BMP8B, BMPER, BMPR1A, BMPR1B, BMPR2, BMS1, BMX, BNC1, BNC2, BNIP1, BNIP2, BNIP3, BNIP3L, BNIPL, BOC, BOD1, BOD1L1, BOD1L2, BOLA1, BOLA3,
BOLL, BOP1, BORA, BORCS5, BORCS6, BORCS7, BORCS7-ASMT, BORCS8, BPGM, BPHL, BPI, BPIFA1, BPIFA2, BPIFB1, BPIFB2, BPIFB3, BPIFB4, BPIFB6, BPIFC, BPNT1, BPNT2, BPTF, BRAF, BRAP, BRAT1,
BRCA1, BRCA2, BRCC3, BRD1, BRD10, BRD2, BRD3, BRD3OS, BRD4, BRD7, BRD8, BRD9, BRDT, BRF1, BRF2, BRI3, BRI3BP, BRICD5, BRINP1, BRINP2, BRINP3, BRIP1, BRIX1, BRK1, BRME1,
BRMS1, BRMS1L, BROX, BRPF1, BRPF3, BRS3, BRSK1, BRSK2, BRWD1, BRWD3, BSCL2, BSDC1, BSG, BSN, BSND, BSPRY, BST1, BST2, BSX, BTAF1, BTBD1, BTBD10, BTBD16, BTBD17, BTBD18,
BTBD19, BTBD2, BTBD3, BTBD6, BTBD7, BTBD8, BTBD9, BTC, BTD, BTF3, BTF3L4, BTG1, BTG2, BTG4, BTK, BTN1A1, BTN2A1, BTN2A2, BTN3A1, BTN3A2, BTN3A3, BTNL3, BTNL8, BTNL9, BTRC,
BUB1, BUB1B, BUB3, BUD13, BUD23, BUD31, BYSL, BZW1, BZW2, C10orf105, C10orf143, C10orf53, C10orf55, C10orf67, C10orf71, C10orf90, C11orf24, C11orf40, C11orf42, C11orf52, C11orf65, C11orf68, C11orf71, C11orf91, C11orf96,
C11orf97, C11orf98, C12orf42, C12orf43, C12orf56, C12orf57, C12orf60, C12orf71, C12orf76, C13orf42, C13orf46, C14orf119, C14orf132, C14orf180, C14orf39, C14orf93, C15orf40, C15orf61, C15orf62, C16orf46, C16orf86, C16orf89, C16orf95, C16orf96, C17orf100,
C17orf107, C17orf58, C17orf67, C17orf75, C18orf21, C18orf32, C18orf54, C18orf63, C19orf12, C19orf33, C19orf38, C19orf44, C19orf47, C19orf48P, C19orf53, C19orf73, C19orf81, C1D, C1GALT1, C1GALT1C1, C1GALT1C1L, C1orf105, C1orf116, C1orf122, C1orf141,
C1orf146, C1orf159, C1orf162, C1orf167, C1orf174, C1orf198, C1orf21, C1orf210, C1orf216, C1orf226, C1orf232, C1orf35, C1orf50, C1orf52, C1orf53, C1orf54, C1orf56, C1orf74, C1orf87, C1orf94, C1QA, C1QB, C1QBP, C1QC, C1QL1,
C1QL3, C1QL4, C1QTNF1, C1QTNF12, C1QTNF3, C1QTNF4, C1QTNF5, C1QTNF6, C1QTNF9, C1QTNF9B, C1R, C1RL, C1S, C2, C20orf141, C20orf144, C20orf203, C20orf204, C20orf96, C21orf58, C21orf91, C22orf23, C22orf39, C22orf42, C22orf46P,
C2CD2, C2CD2L, C2CD3, C2CD4A, C2CD4B, C2CD5, C2orf15, C2orf42, C2orf68, C2orf69, C2orf72, C2orf76, C2orf78, C2orf81, C2orf92, C3, C3AR1, C3orf18, C3orf22, C3orf36, C3orf38, C3orf49, C3orf52, C3orf62, C3orf70,
C3orf80, C3orf85, C3orf86P, C4B, C4BPB, C4orf33, C4orf36, C4orf46, C4orf51, C4orf54, C5, C5AR1, C5AR2, C5orf15, C5orf22, C5orf24, C5orf34, C5orf46, C5orf47, C5orf58, C5orf63, C5orf67, C6, C6orf118, C6orf120,
C6orf132, C6orf136, C6orf141, C6orf163, C6orf47, C6orf52, C6orf58, C6orf62, C6orf89, C7, C7orf25, C8G, C8orf33, C8orf34, C8orf44, C8orf48, C8orf58, C8orf76, C8orf82, C8orf88, C9, C9orf152, C9orf153, C9orf40, C9orf43,
C9orf50, C9orf72, C9orf78, C9orf85, CA10, CA11, CA12, CA13, CA14, CA2, CA3, CA4, CA5A, CA5B, CA7, CA8, CA9, CAAP1, CAB39, CAB39L, CABCOCO1, CABIN1, CABLES1, CABLES2, CABP1,
CABP2, CABP4, CABYR, CACFD1, CACHD1, CACNA1A, CACNA1B, CACNA1C, CACNA1D, CACNA1E, CACNA1F, CACNA1G, CACNA1H, CACNA1I, CACNA1S, CACNA2D1, CACNA2D3, CACNA2D4, CACNB1, CACNB2, CACNB3, CACNB4, CACNG1, CACNG2, CACNG4,
CACNG5, CACNG6, CACNG7, CACNG8, CACTIN, CACUL1, CACYBP, CAD, CADM1, CADM2, CADM3, CADM4, CADPS, CADPS2, CAGE1, CALB1, CALB2, CALCA, CALCOCO1, CALCOCO2, CALCR, CALCRL, CALD1, CALHM1, CALHM2,
CALHM3, CALHM6, CALM1, CALM2, CALM3, CALML3, CALML4, CALML5, CALN1, CALR, CALR3, CALU, CALY, CAMK1, CAMK1D, CAMK1G, CAMK2A, CAMK2B, CAMK2D, CAMK2G, CAMK2N1, CAMK2N2, CAMK4, CAMKK1, CAMKK2,
CAMKMT, CAMKV, CAMLG, CAMP, CAMSAP1, CAMSAP2, CAMSAP3, CAMTA1, CAMTA2, CAND1, CAND2, CANT1, CANX, CAP1, CAP2, CAPG, CAPN1, CAPN10, CAPN12, CAPN13, CAPN14, CAPN15, CAPN2, CAPN3, CAPN5,
CAPN7, CAPN8, CAPN9, CAPNS1, CAPRIN1, CAPRIN2, CAPS, CAPS2, CAPZA1, CAPZA2, CAPZB, CARD10, CARD11, CARD14, CARD16, CARD19, CARD8, CARD9, CARF, CARHSP1, CARINH, CARM1, CARMIL1, CARMIL2, CARMIL3,
CARNMT1, CARNS1, CARS1, CARS2, CARTPT, CASC3, CASD1, CASK, CASKIN1, CASKIN2, CASP1, CASP2, CASP4, CASP6, CASP7, CASP8, CASP9, CASQ1, CASQ2, CASR, CASS4, CAST, CASTOR1, CASTOR2, CASTOR3P,
CASZ1, CAT, CATIP, CATSPER1, CATSPER2, CATSPER4, CATSPERB, CATSPERD, CATSPERE, CATSPERG, CATSPERH, CATSPERQ, CATSPERT, CAV1, CAV2, CAV3, CAVIN1, CAVIN2, CAVIN3, CBARP, CBFA2T2, CBFA2T3, CBFB, CBL, CBLB,
CBLC, CBLL1, CBLL2, CBLN1, CBLN2, CBLN3, CBR1, CBR3, CBR4, CBX1, CBX2, CBX3, CBX4, CBX5, CBX6, CBX7, CBX8, CBY1, CBY3, CC2D1A, CC2D1B, CC2D2A, CC2D2B, CCAR1, CCAR2,
CCBE1, CCDC102A, CCDC102B, CCDC106, CCDC107, CCDC110, CCDC112, CCDC116, CCDC117, CCDC12, CCDC120, CCDC121, CCDC122, CCDC124, CCDC125, CCDC126, CCDC127, CCDC13, CCDC134, CCDC136, CCDC137, CCDC138, CCDC14, CCDC142, CCDC144A,
CCDC144NL, CCDC146, CCDC148, CCDC149, CCDC15, CCDC150, CCDC152, CCDC157, CCDC158, CCDC159, CCDC160, CCDC163, CCDC166, CCDC167, CCDC169, CCDC17, CCDC170, CCDC171, CCDC172, CCDC174, CCDC175, CCDC177, CCDC178, CCDC179, CCDC18,
CCDC180, CCDC181, CCDC183, CCDC184, CCDC186, CCDC187, CCDC190, CCDC191, CCDC192, CCDC194, CCDC196, CCDC197, CCDC200, CCDC22, CCDC24, CCDC25, CCDC27, CCDC28A, CCDC28A-AS1, CCDC28B, CCDC3, CCDC30, CCDC32, CCDC33, CCDC34,
CCDC38, CCDC39, CCDC40, CCDC42, CCDC43, CCDC47, CCDC50, CCDC51, CCDC57, CCDC59, CCDC6, CCDC60, CCDC61, CCDC62, CCDC63, CCDC66, CCDC68, CCDC69, CCDC7, CCDC71, CCDC71L, CCDC73, CCDC74A, CCDC74B, CCDC77,
CCDC78, CCDC8, CCDC80, CCDC81, CCDC82, CCDC83, CCDC85B, CCDC85C, CCDC86, CCDC87, CCDC88A, CCDC88B, CCDC88C, CCDC9, CCDC90B, CCDC91, CCDC92, CCDC93, CCDC97, CCDC9B, CCER1, CCER2, CCHCR1, CCK, CCKBR,
CCL1, CCL13, CCL15, CCL16, CCL17, CCL18, CCL2, CCL20, CCL23, CCL24, CCL25, CCL26, CCL27, CCL28, CCL4L1, CCL5, CCM2, CCM2L, CCN1, CCN2, CCN3, CCN4, CCN5, CCN6, CCNA2,
CCNB1, CCNB1IP1, CCNB2, CCNB3, CCNC, CCND1, CCND3, CCNDBP1, CCNE1, CCNE2, CCNF, CCNG1, CCNG2, CCNH, CCNI, CCNI2, CCNJ, CCNJL, CCNK, CCNL1, CCNL2, CCNO, CCNP, CCNQ, CCNT1,
CCNT2, CCNY, CCNYL1, CCP110, CCPG1, CCR1, CCR10, CCR2, CCR3, CCR5, CCR6, CCR9, CCRL2, CCS, CCSAP, CCSER1, CCSER2, CCT2, CCT3, CCT4, CCT5, CCT6A, CCT6B, CCT7, CCT8,
CCZ1, CCZ1B, CD101, CD109, CD151, CD160, CD163L1, CD164, CD177, CD180, CD19, CD1D, CD200, CD22, CD226, CD24, CD244, CD247, CD248, CD274, CD276, CD28, CD2AP, CD2BP2, CD300A,
CD300E, CD300LB, CD300LD, CD300LF, CD300LG, CD302, CD320, CD34, CD36, CD37, CD3E, CD3G, CD40, CD44, CD46, CD47, CD5, CD53, CD55, CD58, CD59, CD6, CD63, CD68, CD70,
CD72, CD74, CD79B, CD80, CD81, CD82, CD83, CD8A, CD8B2, CD9, CD93, CD99, CD99L2, CDA, CDADC1, CDAN1, CDC123, CDC14A, CDC14B, CDC16, CDC20, CDC20B, CDC23, CDC25A, CDC25B,
CDC25C, CDC26, CDC27, CDC34, CDC37, CDC37L1, CDC40, CDC42, CDC42BPA, CDC42BPB, CDC42BPG, CDC42EP1, CDC42EP2, CDC42EP3, CDC42EP4, CDC42EP5, CDC42SE1, CDC42SE2, CDC45, CDC50A, CDC50B, CDC5L, CDC6, CDC7, CDC73,
CDCA2, CDCA3, CDCA4, CDCA5, CDCA7, CDCA7L, CDCA8, CDCP1, CDCP2, CDH1, CDH10, CDH11, CDH12, CDH13, CDH15, CDH16, CDH17, CDH18, CDH2, CDH20, CDH22, CDH23, CDH24, CDH26, CDH3,
CDH4, CDH5, CDH6, CDH7, CDH8, CDH9, CDHR1, CDHR2, CDHR3, CDHR5, CDIN1, CDIP1, CDIPT, CDK1, CDK10, CDK11A, CDK11B, CDK12, CDK13, CDK14, CDK15, CDK16, CDK17, CDK18, CDK19,
CDK2, CDK20, CDK2AP1, CDK2AP2, CDK3, CDK4, CDK5, CDK5R1, CDK5RAP1, CDK5RAP2, CDK5RAP3, CDK6, CDK7, CDK8, CDK9, CDKAL1, CDKL1, CDKL2, CDKL3, CDKL4, CDKL5, CDKN1A, CDKN1B, CDKN1C, CDKN2A,
CDKN2AIP, CDKN2B, CDKN2C, CDKN2D, CDKN3, CDNF, CDO1, CDON, CDPF1, CDR2, CDR2L, CDRT4, CDS1, CDS2, CDT1, CDV3, CDX1, CDYL, CDYL2, CEACAM1, CEACAM16, CEACAM19, CEACAM20, CEACAM21, CEACAM3,
CEACAM4, CEACAM6, CEACAM7, CEACAM8, CEBPA, CEBPB, CEBPD, CEBPE, CEBPG, CEBPZ, CEBPZOS, CECR2, CEL, CELA2B, CELA3B, CELF1, CELF2, CELF3, CELF4, CELF5, CELF6, CELSR1, CELSR2, CELSR3, CEMIP,
CEMIP2, CEMP1, CENATAC, CEND1, CENPA, CENPB, CENPBD1P, CENPC, CENPE, CENPF, CENPH, CENPI, CENPK, CENPL, CENPM, CENPN, CENPO, CENPP, CENPQ, CENPS, CENPS-CORT, CENPT, CENPU, CENPV, CENPW,
CENPX, CEP104, CEP112, CEP120, CEP126, CEP128, CEP131, CEP135, CEP15, CEP152, CEP162, CEP164, CEP170, CEP170B, CEP19, CEP192, CEP20, CEP250, CEP290, CEP295, CEP350, CEP41, CEP43, CEP44, CEP55,
CEP57, CEP57L1, CEP63, CEP68, CEP70, CEP72, CEP76, CEP78, CEP83, CEP85, CEP85L, CEP89, CEP95, CEP97, CEPT1, CERCAM, CERK, CERKL, CERS1, CERS2, CERS3, CERS4, CERS5, CERS6, CERT1,
CES1, CES2, CES3, CES4A, CETN1, CETN2, CETN3, CFAP100, CFAP119, CFAP126, CFAP144, CFAP157, CFAP161, CFAP184, CFAP20, CFAP206, CFAP20DC, CFAP210, CFAP221, CFAP251, CFAP263, CFAP276, CFAP298, CFAP298-TCP10L, CFAP300,
CFAP36, CFAP410, CFAP418, CFAP43, CFAP44, CFAP45, CFAP46, CFAP47, CFAP52, CFAP53, CFAP54, CFAP57, CFAP58, CFAP61, CFAP65, CFAP68, CFAP69, CFAP70, CFAP73, CFAP74, CFAP77, CFAP90, CFAP91, CFAP92, CFAP96,
CFAP97, CFAP97D1, CFAP97D2, CFAP99, CFB, CFDP1, CFH, CFHR5, CFL1, CFL2, CFLAR, CFP, CFTR, CGA, CGB1, CGB2, CGB3, CGB7, CGGBP1, CGN, CGNL1, CGREF1, CGRRF1, CH25H, CHAC1,
CHAD, CHADL, CHAF1A, CHAF1B, CHAMP1, CHAT, CHCHD1, CHCHD10, CHCHD2, CHCHD3, CHCHD4, CHCHD5, CHCHD6, CHCHD7, CHCT1, CHD1, CHD1L, CHD2, CHD3, CHD4, CHD5, CHD6, CHD7, CHD8, CHD9,
CHDH, CHEK1, CHEK2, CHERP, CHFR, CHGA, CHGB, CHI3L1, CHI3L2, CHIC1, CHIC2, CHID1, CHIT1, CHKA, CHKB, CHKB-CPT1B, CHLSN, CHM, CHML, CHMP1A, CHMP1B, CHMP2A, CHMP2B, CHMP3, CHMP4A,
CHMP4B, CHMP4C, CHMP5, CHMP6, CHMP7, CHN1, CHN2, CHODL, CHORDC1, CHP1, CHPF, CHPF2, CHPT1, CHRAC1, CHRD, CHRDL1, CHRDL2, CHRM1, CHRM2, CHRM3, CHRM4, CHRNA1, CHRNA2, CHRNA3, CHRNA4,
CHRNA5, CHRNA6, CHRNA7, CHRNB1, CHRNB2, CHRNB4, CHRND, CHRNE, CHRNG, CHST1, CHST10, CHST11, CHST12, CHST13, CHST14, CHST15, CHST2, CHST3, CHST4, CHST5, CHST6, CHST7, CHST8, CHSY1, CHSY3,
CHTF18, CHTF8, CHTOP, CHUK, CHURC1, CHURC1-FNTB, CIAO1, CIAO2A, CIAO2B, CIAO3, CIAPIN1, CIART, CIB1, CIB2, CIB4, CIBAR1, CIBAR2, CIC, CIDEB, CIDEC, CIITA, CILK1, CILP, CILP2, CIMAP1A,
CIMAP1B, CIMAP1C, CIMAP1D, CIMAP2, CIMAP3, CIMIP1, CIMIP2B, CIMIP2C, CIMIP5, CIMIP6, CINP, CIP2A, CIPC, CIRBP, CIROZ, CIRSR, CISD1, CISD2, CISD3, CISH, CIT, CITED1, CITED2, CITED4, CIZ1,
CKAP2, CKAP2L, CKAP4, CKAP5, CKB, CKLF, CKLF-CMTM1, CKMT2, CKS1B, CKS2, CLASP1, CLASP2, CLASRP, CLBA1, CLCA2, CLCC1, CLCF1, CLCN1, CLCN2, CLCN3, CLCN4, CLCN5, CLCN6, CLCN7, CLCNKA,
CLCNKB, CLDN1, CLDN10, CLDN11, CLDN12, CLDN14, CLDN15, CLDN16, CLDN19, CLDN23, CLDN25, CLDN3, CLDN34, CLDN4, CLDN6, CLDN7, CLDN8, CLDN9, CLDND1, CLDND2, CLEC12A, CLEC14A, CLEC16A, CLEC18B, CLEC18C,
CLEC19A, CLEC20A, CLEC2B, CLEC2D, CLEC2L, CLEC3A, CLEC3B, CLEC4D, CLEC4F, CLEC4G, CLGN, CLHC1, CLIC1, CLIC3, CLIC4, CLIC5, CLIC6, CLINT1, CLIP1, CLIP2, CLIP3, CLIP4, CLK1, CLK2, CLK3,
CLK4, CLLU1, CLMB, CLMN, CLMP, CLN3, CLN5, CLN6, CLN8, CLNK, CLNS1A, CLOCK, CLP1, CLPB, CLPP, CLPS, CLPSL1, CLPSL2, CLPTM1, CLPTM1L, CLPX, CLRN1, CLSPN, CLSTN1, CLSTN2,
CLSTN3, CLTA, CLTB, CLTC, CLTCL1, CLU, CLUH, CLUL1, CLVS1, CLVS2, CLXN, CLYBL, CMAS, CMBL, CMC1, CMC2, CMC4, CMIP, CMKLR1, CMKLR2, CMPK1, CMPK2, CMSS1, CMTM1, CMTM4,
CMTM5, CMTM6, CMTM7, CMTM8, CMTR1, CMTR2, CMYA5, CNBD2, CNBP, CNDP1, CNDP2, CNEP1R1, CNFN, CNGA1, CNGA3, CNGA4, CNGB1, CNIH1, CNIH2, CNIH3, CNIH4, CNKSR1, CNKSR3, CNMD, CNN1,
CNN2, CNN3, CNNM1, CNNM2, CNNM3, CNNM4, CNOT1, CNOT10, CNOT11, CNOT12, CNOT2, CNOT3, CNOT4, CNOT6, CNOT6L, CNOT7, CNOT8, CNOT9, CNP, CNPPD1, CNPY1, CNPY2, CNPY3, CNPY4, CNR1,
CNR2, CNRIP1, CNST, CNTD1, CNTFR, CNTLN, CNTN1, CNTN2, CNTN4, CNTN5, CNTN6, CNTNAP1, CNTNAP2, CNTNAP4, CNTNAP5, CNTRL, CNTROB, COA1, COA3, COA4, COA5, COA6, COA7, COA8, COASY,
COBL, COBLL1, COCH, COG1, COG2, COG3, COG4, COG5, COG6, COG7, COG8, COIL, COL11A1, COL11A2, COL12A1, COL13A1, COL14A1, COL16A1, COL17A1, COL18A1, COL19A1, COL1A1, COL1A2, COL20A1, COL21A1,
COL22A1, COL23A1, COL25A1, COL26A1, COL27A1, COL28A1, COL2A1, COL3A1, COL4A1, COL4A2, COL4A3, COL4A4, COL4A5, COL4A6, COL5A1, COL5A2, COL5A3, COL6A1, COL6A2, COL6A3, COL7A1, COL8A1, COL8A2, COL9A1, COL9A2,
COL9A3, COLEC11, COLEC12, COLGALT1, COLGALT2, COLQ, COMMD1, COMMD10, COMMD2, COMMD3, COMMD3-BMI1, COMMD4, COMMD5, COMMD6, COMMD7, COMMD8, COMMD9, COMT, COMTD1, COP1, COPA, COPB1, COPB2, COPE, COPG1,
COPRS, COPS2, COPS3, COPS4, COPS5, COPS6, COPS7A, COPS7B, COPS8, COPS9, COPZ1, COPZ2, COQ10A, COQ10B, COQ2, COQ3, COQ4, COQ5, COQ6, COQ7, COQ8A, COQ8B, COQ9, CORIN, CORO1A,
CORO1B, CORO1C, CORO2A, CORO2B, CORO6, CORO7, CORO7-PAM16, CORT, COTL1, COX10, COX11, COX14, COX15, COX16, COX17, COX18, COX19, COX20, COX4I1, COX4I2, COX5A, COX5B, COX6A1, COX6A2, COX6B1,
COX6B2, COX6C, COX7A1, COX7A2, COX7A2L, COX7B, COX7B2, COX7C, COX8A, COXFA4, COXFA4L2, COXFA4L3, CP, CPA1, CPA3, CPA4, CPA5, CPA6, CPAMD8, CPAP, CPB1, CPD, CPE, CPEB1, CPEB2,
CPEB3, CPEB4, CPED1, CPLANE1, CPLANE2, CPLX1, CPLX2, CPLX3, CPM, CPN1, CPN2, CPNE1, CPNE2, CPNE3, CPNE4, CPNE5, CPNE6, CPNE7, CPNE8, CPNE9, CPOX, CPPED1, CPQ, CPS1, CPSF1,
CPSF2, CPSF3, CPSF4, CPSF4L, CPSF6, CPSF7, CPT1A, CPT1C, CPT2, CPTP, CPVL, CPXM2, CPZ, CR1, CR1L, CR2, CRABP1, CRABP2, CRACD, CRACDL, CRACR2B, CRADD, CRAMP1, CRAT, CRB1,
CRB2, CRB3, CRBN, CRCP, CRCT1, CREB1, CREB3, CREB3L1, CREB3L2, CREB3L3, CREB3L4, CREB5, CREBBP, CREBL2, CREBRF, CREBZF, CREG1, CREG2, CRELD1, CRELD2, CREM, CRHR1, CRHR2, CRIM1, CRIP1,
CRIP2, CRIP3, CRIPAK, CRIPT, CRIPTO, CRISP2, CRISP3, CRISPLD1, CRISPLD2, CRK, CRKL, CRLF1, CRLF2, CRLF3, CRLS1, CRMP1, CRNKL1, CROCC, CROCC2, CROT, CRPPA, CRTAC1, CRTAM, CRTAP, CRTC1,
CRTC2, CRTC3, CRY1, CRY2, CRYAB, CRYBA1, CRYBA2, CRYBA4, CRYBB1, CRYBB2, CRYBG1, CRYBG2, CRYBG3, CRYGD, CRYGN, CRYGS, CRYL1, CRYM, CRYZ, CRYZL1, CS, CSAD, CSAG1, CSDE1, CSE1L,
CSF1, CSF1R, CSF2, CSF2RA, CSF2RB, CSF3R, CSGALNACT1, CSGALNACT2, CSH2, CSHL1, CSK, CSKMT, CSMD1, CSMD2, CSMD3, CSNK1A1, CSNK1D, CSNK1E, CSNK1G1, CSNK1G2, CSNK1G3, CSNK2A1, CSNK2A2, CSNK2B, CSPG4,
CSPG5, CSPP1, CSRNP1, CSRNP2, CSRNP3, CSRP1, CSRP2, CSRP3, CST11, CST2, CST3, CST5, CST6, CST9, CST9L, CSTB, CSTF1, CSTF2, CSTF2T, CSTF3, CSTPP1, CT55, CT62, CT83, CTAGE1,
CTBP1, CTBP2, CTBS, CTC1, CTCF, CTCFL, CTDNEP1, CTDP1, CTDSP1, CTDSP2, CTDSPL, CTDSPL2, CTF1, CTH, CTHRC1, CTIF, CTNNA1, CTNNA2, CTNNA3, CTNNAL1, CTNNB1, CTNNBIP1, CTNNBL1, CTNND1, CTNND2

Transcription factor: PGR (progesterone receptor)
